Disease: Smith-McCort dysplasia 2
Species: Homo sapiens
Database: Rat Genome Database disease ontology annotations
Description: A Smith-McCort dysplasia that is characterized by short trunk dwarfism with a barrel-shaped chest, rhizomelic limb shortening and that has material basis in homozygous or compound heterozygous mutation in the RAB33B gene on chromosome 4q31.
Identifier: DOID:0081271
Synonyms: SMC2
Parent terms: is a Smith-McCort dysplasia
Evidence codes: IAGP association of genotype and phenotype; ISS sequence or structural similarity

Genes annotated directly (1):
- RAB33B (RAB33B, member RAS oncogene family): IAGP from ClinVar; IAGP from OMIM; IAGP from ClinVar PMID:25741868; 2 more
